Gene set: frizzled binding
Species: Homo sapiens
Database: Harmonizome dataset GO Molecular Function Annotations 2015
Description: Interacting selectively and non-covalently with the frizzled (fz) receptor. (Gene Ontology, GO_0005109)
Link: http://amigo.geneontology.org/amigo/term/GO:0005109
Set type: molecular function

Genes (37):
- BAMBI (BMP and activin membrane bound inhibitor)
- CTHRC1 (collagen triple helix repeat containing 1)
- DVL1 (dishevelled segment polarity protein 1)
- DVL2 (dishevelled segment polarity protein 2)
- DVL3 (dishevelled segment polarity protein 3)
- FZD1 (frizzled class receptor 1)
- FZD7 (frizzled class receptor 7)
- GOPC (golgi associated PDZ and coiled-coil motif containing)
- LRP6 (LDL receptor related protein 6)
- MAGI3 (membrane associated guanylate kinase, WW and PDZ domain containing 3)
- MYOC (myocilin)
- NDP (norrin cystine knot growth factor NDP)
- RNF43 (ring finger protein 43)
- ROR2 (ROR family WNT receptor 2)
- RSPO3 (R-spondin 3)
- SDCBP (syndecan binding protein)
- SFRP1 (secreted frizzled related protein 1)
- WNT1 (Wnt family member 1)
- WNT10A (Wnt family member 10A)
- WNT10B (Wnt family member 10B)
- WNT11 (Wnt family member 11)
- WNT16 (Wnt family member 16)
- WNT2 (Wnt family member 2)
- WNT2B (Wnt family member 2B)
- WNT3 (Wnt family member 3)
- WNT3A (Wnt family member 3A)
- WNT4 (Wnt family member 4)
- WNT5A (Wnt family member 5A)
- WNT5B (Wnt family member 5B)
- WNT6 (Wnt family member 6)
- WNT7A (Wnt family member 7A)
- WNT7B (Wnt family member 7B)
- WNT8A (Wnt family member 8A)
- WNT8B (Wnt family member 8B)
- WNT9A (Wnt family member 9A)
- WNT9B (Wnt family member 9B)
- ZNRF3 (zinc and ring finger 3)
